T cell lineage commitment
Gallus gallus, Gene Ontology annotations

The process in which a lymphoid progenitor cell becomes committed to becoming any type of T cell.

Identifier: GO:0002360
Synonyms: T lymphocyte lineage commitment; T-cell lineage commitment; T-lymphocyte lineage commitment
Parent terms: is a cell fate commitment; part of T cell differentiation
Child terms with annotated genes: alpha-beta T cell lineage commitment (4); CD4-positive or CD8-positive, alpha-beta T cell lineage commitment (5)
Aspect: biological process
Evidence codes: IEA electronic annotation

Genes annotated directly (1):
- FOXN1 (forkhead box N1): involved in, IEA

Further genes annotated to more specific terms (5):
IRF4, MTOR, SHH, TBX21, TOX
